Organism: Mus musculus (genes given as human orthologs)
Source: Harmonizome dataset MPO Gene-Phenotype Associations
Set type: phenotype
Association: gene-phenotype associations from phenotyping studies of knockout mice
Measurement: association by various assays depending on phenotype

Genes (9):
CCDC40 DNAAF4 DNAH5 DNAI1 FOXJ1 INVS MGRN1 MNS1 ZIC3

Set: lung situs inversus
Link: http://www.informatics.jax.org/searches/Phat.cgi?id=MP:0010854
